microRNA set: negative regulation of T cell receptor signaling pathway (GO:0050860)
Species: Mus musculus
Database: miEAA, GO Annotations indirect mature

microRNAs (66):
mmu-miR-105, mmu-miR-10a-5p, mmu-miR-10b-5p, mmu-miR-1192, mmu-miR-1194, mmu-miR-1195, mmu-miR-129-5p, mmu-miR-139-5p, mmu-miR-149-5p, mmu-miR-150-5p, mmu-miR-155-5p, mmu-miR-17-3p, mmu-miR-17-5p, mmu-miR-1894-3p, mmu-miR-1912-3p, mmu-miR-1983, mmu-miR-19b-3p, mmu-miR-218-5p, mmu-miR-223-3p, mmu-miR-27a-3p, mmu-miR-27b-3p, mmu-miR-290a-5p, mmu-miR-291a-3p, mmu-miR-292a-5p, mmu-miR-294-3p,
mmu-miR-295-3p, mmu-miR-297a-5p, mmu-miR-298-5p, mmu-miR-301b-3p, mmu-miR-302a-3p, mmu-miR-302b-3p, mmu-miR-302d-3p, mmu-miR-3064-5p, mmu-miR-3082-5p, mmu-miR-3085-3p, mmu-miR-3087-3p, mmu-miR-3089-5p, mmu-miR-3108-5p, mmu-miR-3110-5p, mmu-miR-339-5p, mmu-miR-340-5p, mmu-miR-346-5p, mmu-miR-3470b, mmu-miR-362-5p, mmu-miR-3971, mmu-miR-412-3p, mmu-miR-425-5p, mmu-miR-467f, mmu-miR-495-3p, mmu-miR-5101,
mmu-miR-5104, mmu-miR-5125, mmu-miR-5127, mmu-miR-5135, mmu-miR-532-3p, mmu-miR-665-3p, mmu-miR-669d-5p, mmu-miR-669f-3p, mmu-miR-669m-3p, mmu-miR-670-5p, mmu-miR-673-5p, mmu-miR-706, mmu-miR-709, mmu-miR-758-3p, mmu-miR-804, mmu-miR-9-5p
